Gene list: Mitral valve prolapse familial autosomal dominant
Species: Homo sapiens
Database: Enrichr library Rare Diseases AutoRIF Gene Lists
Set type: genes associated with a disease
Resource: https://amp.pharm.mssm.edu/geneshot/

Genes (29):
ACE COL11A1 COL11A2 COL1A1 COL2A1 COL5A1 COL5A2 COL9A1 COL9A2 COL9A3 DCHS1 EGFR ELN FBN1 GANAB HRAS MAL MVP PKD1 PKD2 PKHD1 SKI SMAD3 TGFB2 TGFBR1
TGFBR2 TRPS1 TSC1 TSC2
